Organism: Homo sapiens
Source: miEAA, miRTarBase mature

microRNAs (44):
hsa-miR-1234-3p, hsa-miR-149-5p, hsa-miR-216b-3p, hsa-miR-3064-5p, hsa-miR-3190-5p, hsa-miR-329-3p, hsa-miR-342-3p, hsa-miR-362-3p, hsa-miR-374c-5p, hsa-miR-377-3p, hsa-miR-3926, hsa-miR-3941, hsa-miR-3977, hsa-miR-4252, hsa-miR-4433a-3p, hsa-miR-4768-3p, hsa-miR-4789-3p, hsa-miR-4793-3p, hsa-miR-4794, hsa-miR-5003-3p, hsa-miR-508-5p, hsa-miR-510-3p, hsa-miR-548s, hsa-miR-555, hsa-miR-5694,
hsa-miR-603, hsa-miR-604, hsa-miR-627-3p, hsa-miR-647, hsa-miR-6504-5p, hsa-miR-6512-3p, hsa-miR-654-3p, hsa-miR-655-3p, hsa-miR-661, hsa-miR-664a-5p, hsa-miR-6720-5p, hsa-miR-6742-3p, hsa-miR-6762-3p, hsa-miR-6849-3p, hsa-miR-6861-5p, hsa-miR-7107-5p, hsa-miR-766-3p, hsa-miR-7703, hsa-miR-8485

microRNA set: ZNF610
